# FAM101B

Organism: Homo sapiens
Source: miEAA, NPInter mature

microRNAs (23):
hsa-miR-149-3p, hsa-miR-151a-3p, hsa-miR-181a-3p, hsa-miR-181b-5p, hsa-miR-181c-3p, hsa-miR-181d-5p, hsa-miR-3133, hsa-miR-3143, hsa-miR-3159, hsa-miR-323a-3p, hsa-miR-330-3p, hsa-miR-4262, hsa-miR-466, hsa-miR-520d-3p, hsa-miR-524-3p, hsa-miR-544a, hsa-miR-545-3p, hsa-miR-548u, hsa-miR-583, hsa-miR-657, hsa-miR-708-3p, hsa-miR-891b, hsa-miR-892b
